TEF
Homo sapiens, Harmonizome dataset JASPAR Predicted Human Transcription Factor Targets 2025

thyrotrophic embryonic factor. This gene encodes a member of the PAR (proline and acidic amino acid-rich) subfamily of basic region/leucine zipper (bZIP) transcription factors. It is expressed in a broad range of cells and tissues in adult animals, however, during embryonic development, TEF expression appears to be restricted to the developing anterior pituitary gland, coincident with the appearance of thyroid-stimulating hormone, beta (TSHB). Indeed, TEF can bind to, and transactivate the TSHB promoter. It shows homology (in the functional domains) with other members of the PAR-bZIP subfamily of transcription factors, which include albumin D box-binding protein (DBP), human hepatic leukemia factor (HLF) and chicken vitellogenin gene-binding protein (VBP); VBP is considered the chicken homologue of TEF. Different members of the subfamily can readily form heterodimers, and share DNA-binding, and transcriptional regulatory properties. Alternatively spliced transcript variants encoding different isoforms have been found for this gene. [provided by RefSeq, Jan 2012] (NCBI Entrez Gene Database, 7008)

Link: https://ncbi.nlm.nih.gov/gene/7008
Set type: transcription factor
Association: target gene-transcription factor associations predicted using known transcription factor binding site motifs
Measurement: association by computational motif search

Genes (1063):
AKAP17A, H4C15, GABRD, AMTN, RSL24D1, PCDHA3, H3C7, ARHGAP5, API5, H2AC11, CD101, POLA1, ITGA10, APOH, STRIT1, ANGPTL1, ZC3HAV1, CD163, PMPCB, POSTN, EID1, TFEC, FMO4, OR6F1, TMPRSS11A,
POLR3B, SOX4, FER, OR14J1, ABCA10, UGT2B11, SLC25A21, DDI2, KLB, ZBED1, DHRSX, ZNF519, OR1B1, TICRR, AP1AR, MALRD1, PROCR, OR4K17, S100B, EVI2B, LAMP5, SLTM, TLR8, OR52J3, OR2L5,
GUCY2D, ENAM, KLHL7, ENTHD1, NECAP1, OR4P4, PCDHGA5, GALNT1, OR8I2, IAPP, NDUFV2, TLR3, CXCL10, MCM10, OR6C3, CDH19, CFHR2, PCDHGA9, ITFG2, APELA, IFNA7, EPC1, AP4S1, OR2AK2, SPATA31C1,
TAF5, SPINK5, PPP1R17, ZC3H6, FANCC, S1PR1, PRRX1, SLC9A9, AZIN2, CARD18, PGAP1, CD200R1, DLC1, SPATA9, GCM1, UBE2E3, GAPT, SCO1, CNTF, GLYAT, BPNT1, OR4M2B, KMO, GRAMD2B, IL23R,
RGL4, ABCG1, PNKD, CLDN12, CCDC91, ARHGEF9, MGAT4C, OR4K5, H2BC4, PDHX, TTC39C, GPR34, CEACAM21, PYDC5, IL2, INTS8, CHRM5, KRTAP4-1, BUB1, OR2T5, SLCO1B3, TDG, UQCC6, FBF1, PRR20E,
RPS3, RCAN2, ZNF728, CLRN1, RAB40AL, ENPP4, TEX46, NHLH2, H2AZ2, ZNF670, ZNF682, NCOA7, RGS18, LSM12, TET2, GFRA2, UQCRC2, PCDHB12, TAB1, PLBD2, SLF1, TAAR2, CD40LG, ZNF117, ERV3-1,
HMGCLL1, VSTM2A, ZNF90, ASB17, COPS2, LPL, IBTK, CCDC174, HABP2, SPRY1, SLC9B2, KCNF1, ZNF157, ABRACL, SPARCL1, ZNF317, SMIM19, RIMKLB, ZNF573, PPFIBP1, OR14A2, HORMAD1, ZNF620, ZNF619, TEX101,
ZNF662, CPB2, SCPEP1, PCYOX1, INPP1, IGSF5, IFNA10, NUGGC, TAS2R10, ZNF268, SLAMF7, GPHB5, RNLS, ZSCAN20, HECTD2, IGFL2, BPY2C, ZNF91, TRMT9B, IFNA14, EIF3E, EMC2, KCTD11, PCDHB13, SSBP1,
AKR1C8, ERLN, MSR1, SRFBP1, PGBD1, ZNF429, SACK1B, PCDHB8, TGFBR1, ANKRD30B, ZNF554, PCDHA1, TEX47, ADGRF4, OR1J2, RNASE11, JCHAIN, SSB, TRIM55, OR11H4, ITGB6, PEX39, GNRHR, ITFG1, ZYG11A,
PNLIPRP3, NAALADL2, YY2, PPP1R3A, PITRM1, XIRP2, NANOS2, ZNF445, OR8H1, TMEM140, WASF2, TDRD15, SAXO1, RRAGA, STK35, KDM4F, MFSD11, STATH, TM4SF20, KLRC3, GZMK, ZNF99, MON1B, MTPN, TMPRSS15,
THAP10, HSFY2, RBMY1D, SH3YL1, OR5AL1, OR8K3, TARP, CATSPERB, CD3E, OR5T2, FAM236C, ERCC1, OR2T7, CTR9, PP2D1, FPGT-TNNI3K, MCCD1, BEST3, DUSP28, SLC2A2, TRIM77, CFHR1, CFAP206, MRPS21, PABPC5,
SH3BGRL, HMGN5, SUMO4, DOT1L, OR2T33, TTR, OR1E1, PRR23D2, OR51L1, TRIM4, GYG1, SLMAP, PLEKHA3, SLC14A2, HECA, OR52E5, TNPO1, CCDC59, METTL25, OR4C13, COMMD3, BCHE, OR5AC2, TLR1, TLR6,
RAD17, CDC14A, LY75-CD302, INSL5, MACROH2A2, ALDH18A1, ZNF75A, TRIM50, FKBP6, TAAR1, OXSM, TMEM100, PCSK2, RNF7, CHURC1-FNTB, USH2A, HMGCR, HTR3E, OR13D1, AP5M1, GJA9, TNFAIP6, MYH13, ACBD5, NBPF19,
TAFA2, PLA2G4A, OR52E2, OR10AG1, OR5B3, AICDA, XRN2, AGXT, FBXW8, AKR1C1, FUT9, IL20RB, TMEM17, UGT2B10, OR56B1, IL9, OR4K13, ZNF160, HEATR3, CHIC1, ADH7, ZAR1, FAM13B, OR4A5, OR10A2,
HEPHL1, OR4F17, IGSF23, SPATA31A1, SPATA31A5, SPATA31A6, TOR1AIP1, MBNL1, UBN2, SUMF2, SNX27, SPART, ERGIC3, DMXL1, MRPS30, EPYC, GPR32, PSMG4, OR1Q1, SGCG, KLRC4-KLRK1, CCDC66, PRPF38A, LMBRD1, RGS21,
PCNX4, OR52I1, OR2T1, CRLF2, STPG2, TM4SF4, ECM2, ZNF66, CDK5RAP3, NEUROD6, MOCS3, CDRT4, ANKH, NFYC, GOLGA8B, MYO1A, FOXG1, PARP4, OVCH2, OR10G9, MKRN2OS, USP25, PLEKHB2, TMPRSS11D, KRCC1,
TNFSF8, ABCA9, IGSF1, DCLK2, TRIM64, TRPA1, SCHIP1, SLC18A1, AGPAT1, PDGFRA, UMAD1, SGCD, TRAPPC3L, DDX52, IL26, HPR, GGA2, GCLC, PRPS2, RAB27B, KDM1A, MNDA, CCDC54, AKR1E2, ZFYVE9,
OR1C1, PEX26, ZNF30, INO80C, TINAGL1, ARID2, SATL1, ZNF711, ADH5, SENP8, GARIN6, NRAS, UGT2B7, NELL2, BMP4, MS4A1, ICE1, PPIL1, HBP1, GRIK5, IDO2, PDE7B, RPS7, DCAF8, CETN2,
IL1R2, FBXL7, PACRG, PCDHB4, KIFAP3, SCRN3, CIRSR, GPR141, GLRX5, OR4Q2, ACTL7A, IVD, FYCO1, SLC24A5, VNN1, DCD, BCAS2, EEIG2, TRPM6, TRIM24, MTRFR, SAMD7, SNX12, GTPBP8, CCDC172,
MRPL37, UGT2B4, IFNA17, GLCCI1, SLC22A1, POMP, MSRA, OR11H1, OR11H12, OR4L1, ZNF486, AASDHPPT, TM4SF1, MEPE, DNAI7, NCAM1, FAXC, LZTS1, OR8H3, AOC2, PPP1R9A, IFNA16, KLF7, ZNG1E, ANKRD22,
LIPI, CYB5R4, CABS1, UQCRB, TSLP, HAVCR1, VSIG2, TARS2, MYH8, DYNAP, RCAN1, SMTN, RPL11, TMEM139, SPINK7, KRTAP19-3, LCOR, ATAD1, PLA2G4C, ZNF227, SLC37A3, RAB19, PTPRU, ESD, PDXDC1,
NFATC1, TMPRSS11F, PCDHGB4, F2RL2, RPLP1, STK16, GLB1L, WAS, CAPZA1, SPX, OR2L13, ST8SIA1, AGPAT4, PCM1, NPIPB5, WNT16, TAF13, YTHDF2, LALBA, KRT222, NME5, ACOD1, AP3S2, TBC1D3K, TBC1D3G,
TBC1D3E, DUT-AS1, OR2F1, PRP4K, EDEM1, SCPPPQ1, MEF2C, PABPC3, PPIAL4E, PPIAL4D, PPIAL4G, PPIAL4H, SEC24A, GNE, PM20D2, UAP1, RASGRP3, CXXC1, MAP3K11, AKR1C4, LRRC28, TRHDE, RBPJ, UBE4A, CFAP161,
SMIM17, KRTAP13-2, FSTL5, FAABTP, PGM1, KRTAP19-6, SMR3A, TUBGCP5, EMB, RTL8C, PLA2G5, PRKG1, HNRNPH2, ANGPTL7, KLHL36, OR4M1, IFT56, PELI2, WBP2NL, GPM6A, TRIP4, PCLAF, AGAP4, PRODH2, H2BC9,
LONRF3, CFAP144, ZFAND6, ZC3H15, CMKLR2, BMP2, BMX, SMARCAD1, ZC3H11C, FAM174A, EPHX4, NBDY, COBLL1, GLRX, MINAR1, RBBP9, SCAF11, CHMP1B, DMAP1, NOTCH2, RNF5, CACNA1F, PCDHB11, TMPRSS11B, NOX4,
CP, GREM1, CLEC12B, OR4A16, CLEC3A, ZNF664, TM9SF3, COQ10B, UGT2A3, PCBP2, UGT2B15, ARL14EPL, HDAC2, CCL7, OR2A1, KIF14, FAM117A, KAT7, OSTN, NOAZFP, OR14A16, MYRFL, MMGT1, SLC9A7, GTF2IRD2B,
LOC105378220, CDC25C, SERF1A, SERF1B, FZD9, MROH9, ZNF789, GTF2E2, WDR26, GLRA3, CSAG2, FBRS, BDNF, KRTAP19-5, SLC22A9, NT5M, SMIM9, BRIP1, UBXN10, ANKFN1, ELMO2, P2RY12, ZNF536, SF3B3, COG4,
TRIM74, SEPTIN14, ADGRF1, RBBP8, MFF, SCYGR6, MROH2B, MPZ, LRRN3, OTX2, IFNA2, CACNA1D, VN1R5, ATP23, ZNF341, RIPK2, BNIP3L, RAD18, SMR3B, TCEANC, ARMC1, OSGEP, OPN5, WBP2, EVI2A,
FUNDC2, HIF1AN, ETDB, DEFA1B, DEFA3, DEFA1, COMMD9, OR2T35, PGC, KRT26, SKA1, EXOSC10, EHBP1, SWT1, MYH15, PCDHA10, DEFB127, IFNA8, FABP2, PRRG4, VAPB, CDC20B, NUTM2G, OR51A7, PDK4,
CCR6, MEP1A, SPRR2F, PCDHGB1, LYRM7, KDM4A, RYR1, EIF2S1, ATP6V1D, ZNF224, KIAA1958, OR4Q3, GOLGA1, CDC73, MAP4K4, MTX2, RBMS2, RPA3, AMY2A, A2ML1, TRDN, KCNJ6, AK2, OR10G3, CALD1,
IQCJ, TMEM35A, CPLX4, HRNR, TANK, SELENOI, TRIM26, RAI1, CSNK2A2IP, FILIP1L, KIAA1210, ANXA9, OR4K1, DENND2B, KRTAP4-8, TMPRSS2, PHOX2B, OR51F1, GDA, RPL34, SLC25A43, WDR36, SLC44A5, TSHB, EPHA3,
YIPF4, FBXO28, RNF138, TMEM8B, HTR3B, GOLGA8T, GOLGA8N, GOLGA8H, CACNA1C, OR10A6, OR8J1, TRPC6, DNAJC3, OGFR, SLC39A8, NXPE1, CCL23, CMTR2, ZNF479, PPIAP39, FSBP, CENPI, RTP5, IREB2, COLEC10,
NEIL3, CAPZA2, KCTD14, TMIGD3, NSRP1, UBE3D, MYO1H, SLC38A1, GKAP1, ALG13, KLF5, SEMA3C, SEPTIN2, ATP12A, SRARP, OR2L2, TUNAR, ASCL3, RTN3, GLB1L3, FAM240A, CD86, RPP38, HHLA2, ASB11,
CD55, DSG3, OR8G1, CLEC2D, RRM1, CAMSAP2, FAM47E-STBD1, HGD, USO1, SPAG6, NIPSNAP3A, PRPF19, SLC35G1, KRTAP9-4, RPUSD3, LOX, CSN1S1, PCDHA6, OR5M3, EXD2, ARMCX3, CRNKL1, TNIP3, IFNA5, STOML3,
BRIX1, RUNX2, PRDM9, ABHD5, WBP11, RPS26, NRXN1, SULT1B1, ADAM7, KRTAP6-3, OR1L1, DCTN4, GFRA1, DEFA5, SPATA31G1, FAM216A, NRDC, GABRA2, APBB1IP, FMO1, GPR85, MAGED1, PTCHD4, RASGRP4, GABRA1,
POT1, OR7A5, OR7C1, CLDN18, TMEM244, ACSS3, RPL22L1, DNAAF4, DEFB112, OR51E2, OR51C1, CRTAM, AGGF1, JADE2, DCBLD1, A4GNT, OR13F1, SYNPR, CELF5, WDR5B, OR4K15, TVP23B, TNFRSF19, SETD4, GPX6,
NGLY1, FIBIN, OR4K14, WFDC10A, ELMOD2, SPATA31A7, CYP7A1, CREB5, SST, CLEC4M, PEX13, ZKSCAN8, OTOL1, TUBA8, SYNDIG1, OPN3, TP63, BZW1, AMBRA1, SLC18B1, HSFY1, ETNPPL, KCTD6, MYC, ANXA13,
OR4B1, LGALS9C, SELE, ZNF770, CEP41, PCDHGA10, TRIM49D2, INTS7, DTL, TRAPPC12, MPP7, GCNT1, IL13RA1, OR9A2, OMD, LIPF, SLC9A4, SEC24C, RSPRY1, PSME3IP1, PARP9, TSG101, DGKB, HSD17B13, FIG4,
SPATA4, OR2B3, SFRP4, JADE1, MMP25, TXN2, KRTAP3-1, OR2B8, LUM, PCDHGB5, CD83, OR2A2, FCRLB, SYNE2, NUDT4, OR1J4, OR1L3, HTR4, PLA2G2D, CDKN1B, TYRO3, PPM1B, SMPDL3B, ERC2, SLC28A2,
ZBTB10, OR2T27, HEPACAM2, DPPA3, STK39, OR2M7, PSMA3, LMO3, AP4E1, CD200R1L, PRC1, ZBTB40, OSBPL6, NNT, SMIM10, CCDC14, KCNMB3, ABCF3, SLC4A5, LDHA, CUBN, ZNF532, PIK3CG, ZNF18, MMP27,
GLRX2, TRPM8, KNG1, PAN3, DNAH8, CLVS1, REG3G, ARHGAP15, BMPER, GLMN, USP43, MS4A3, MC2R, ECT2L, NUP58, RTN4IP1, RCVRN, HNRNPM, GMNN, OR5M1, EBLN2, OR2T12, KLRC4, TMEM39A, POGLUT1,
ZNF729, NRDE2, CDC42SE2, DNAJC12, TMEM209, CPA4, NSD1, IPO11, CCDC22, IFIT3, CRYBA1, S100G, HYAL4, TUBB2B, OR14C36, PIN4, PVRIG, OR52M1, MYH1, ARHGEF10, TEX50, EIF2B2, KCNU1, RNF215, TBP,
H3C13, SCN7A, DDX3Y, ZNF680, HLA-DQB2, ABHD11, CCL25, SLC2A12, RIOK3, SYT1, ANKRD9, ZNF124, PAICS
